Organism: Mus musculus
Source: Gene Ontology annotations
Aspect: biological process
Evidence codes: IEA electronic annotation; ISO sequence orthology

Genes annotated directly (3):
- Chuk (conserved helix-loop-helix ubiquitous kinase): involved in, ISO
- Crk (Crk proto-oncogene, adaptor protein): involved in, ISO; IEA
- Ikbkb (inhibitor of kappaB kinase beta): involved in, ISO

GO term: response to cholecystokinin
Any process that results in a change in state or activity of a cell or an organism (in terms of movement, secretion, enzyme production, gene expression, etc.) as a result of a cholecystokinin stimulus.
Identifier: GO:0061847
Parent terms: is a response to peptide hormone
